Actinic keratosis
Homo sapiens, Enrichr library DisGeNET

Set type: genes associated with a disease
Resource: https://www.disgenet.org

Genes (86):
ABCB6 BCAR1 BCL2 BRAF CCL27 CD200 CDK4 CDKN1A CDKN2A CDKN2B CFH CKAP4 CKS1B COL17A1 CSE1L CSHL1 CTNND1 CXCL8 DAP EGFR ERCC1 FAP FAS FASLG FGFR3
FHL1 FOXP3 GABPA GHR GSTK1 GSTM1 H2AX HOXC4 HPLH1 HRAS INPP5A IRF4 KRT16 KRT17 KRT72 MAPK1 MAPK3 MC1R MIR31 MLANA MMP1 MMP10 MMP2 MMP3 MT-CO2
MYC NFE2L2 NFKB1 PCNA PEBP1 POLR2G PPARA PTEN PTGS1 PTGS2 PTTG1 RBPJ RPE65 SLC12A9 SLC2A1 SLCO6A1 SMAD4 SMARCA2 SPP1 SST SSTR1 SSTR2 TLR7 TLR8 TNC
TNF TNFSF10 TP53 TP53BP1 TP63 TYMP TYR UVRAG VDR VIM XPC
